# ANPEP

Organism: Homo sapiens
Source: miEAA, miRTarBase mature

microRNAs (6):
hsa-miR-1-3p, hsa-miR-124-3p, hsa-miR-155-5p, hsa-miR-16-5p, hsa-miR-24-3p, hsa-miR-30a-5p
